Disease: Animal Disease Models
Species: Rattus norvegicus
Database: Rat Genome Database disease ontology annotations
Description: Naturally-occurring or experimentally-induced animal diseases with pathological processes analogous to human diseases.
Identifier: DOID:9006205
Synonyms: Animal Disease Model
Parent terms: is a Animal Diseases
Child terms with annotated genes: Experimental Colitis (71); Experimental Radiation Injuries (28); Experimental Nervous System Autoimmune Disease (192); Experimental Autoimmune Orchitis (5); Experimental Neoplasms (517); Experimental Allergic Asthma (20); Experimental Autoimmune Myocarditis (29); Experimental Arthritis (236); Osteoarthritis, Experimental (18); Experimental Diabetes Mellitus (605); Experimental Autoimmune Uveitis (27); Choroidal Neovascularization, Experimental (3); Experimental Pancreatitis (45); Experimental Seizures (124)
Further genes annotated only to more specific terms: 1215
Evidence codes: ISO sequence orthology

Genes annotated directly (199):
- Abcb1b: ISO from CTD PMID:27602772
- Abcb4: ISO from CTD PMID:16472600
- Abcc6: ISO from CTD PMID:23415960
- Acsl4: ISO from CTD PMID:27602772
- Agt: ISO from CTD PMID:34796763
- Ahcy: ISO from CTD PMID:27602772
- Ahr: ISO from CTD PMID:27869817
- Aif1: ISO from CTD PMID:27093858
- Akt1: ISO from CTD PMID:25658812
- Alb (albumin): ISO from CTD PMID:16642209
- Aldh18a1: ISO from CTD PMID:27602772
- Aldh5a1: ISO from CTD PMID:29031482
- Alpl: ISO from CTD PMID:27466191
- Anp32a: ISO from CTD PMID:27602772
- Apex1: ISO from CTD PMID:27602772
- App: ISO from CTD PMID:12746438
- Aqp4: ISO from CTD PMID:27602772
- Arg1: ISO from CTD PMID:27602772
- Artn: ISO from CTD PMID:27869817
- Atp7a: ISO from CTD PMID:17483305
- Atp7b: ISO from CTD PMID:11803042
- Axin2: ISO from CTD PMID:29394407
- Bdkrb2: ISO from CTD PMID:30685357
- Bscl2: ISO from CTD PMID:25462787
- Bzw2: ISO from CTD PMID:27602772
- Cacna1d: ISO from CTD PMID:26831068
- Calca: ISO from CTD PMID:27093858
- Caly: ISO from CTD PMID:30753204
- Cct5: ISO from CTD PMID:27602772
- Cdh2: ISO from CTD PMID:27811057
- Cldn11 (claudin 11): ISO from CTD PMID:25911099
- Cln6: ISO from CTD PMID:23789114
- Cln8: ISO from CTD PMID:22302580
- Cnr1: ISO from CTD PMID:23072421
- Cnr2: ISO from CTD PMID:27317300
- Col2a1: ISO from CTD PMID:17299831
- Csf3: ISO from CTD PMID:27737899
- Csrp3: ISO from CTD PMID:27602772
- Ctnnb1: ISO from CTD PMID:29394407
- Ctu1: ISO from CTD PMID:27811057
- Ctu2: ISO from CTD PMID:27811057
- Dek (DEK proto-oncogene): ISO from CTD PMID:27811057
- Dhcr7: ISO from CTD PMID:29698737
- Dmd (dystrophin): ISO from CTD PMID:22795790
- Dstn: ISO from CTD PMID:29394407
- Eif2b1: ISO from CTD PMID:27602772
- Eif3e: ISO from CTD PMID:27602772
- Elp3: ISO from CTD PMID:27811057
- Eno1: ISO from CTD PMID:27602772
- Erbb2: ISO from CTD PMID:22302033
- Esr1: ISO from CTD PMID:20962747
- F7: ISO from CTD PMID:21127298
- Fas: ISO from CTD PMID:22536412
- Fasn: ISO from CTD PMID:27602772
- Fbl: ISO from CTD PMID:27602772
- Fkbp11: ISO from CTD PMID:27602772
- Fos: ISO from CTD PMID:27093858
- Gapdh: ISO from CTD PMID:27602772
- Gar1: ISO from CTD PMID:27602772
- Gart: ISO from CTD PMID:27602772
- Gata4: ISO from CTD PMID:29394407
- Gfap: ISO from CTD PMID:27093858
- Gli2: ISO from CTD PMID:27585885
- Gnpnat1: ISO from CTD PMID:27602772
- Golm1 (golgi membrane protein 1): ISO from CTD PMID:27602772
- Gpi: ISO from CTD PMID:27602772
- Grin1: ISO from CTD PMID:27093858
- Grwd1: ISO from CTD PMID:27602772
- H1f10: ISO from CTD PMID:27602772
- Hand2: ISO from CTD PMID:29394407
- Hbb-b1 (hemoglobin, beta adult major chain): ISO from CTD PMID:23975182
- Hbegf: ISO from CTD PMID:21937979
- Hcn1: ISO from CTD PMID:19747469
- Hells: ISO from CTD PMID:27602772
- Hk1: ISO from CTD PMID:27602772
- Hk2: ISO from CTD PMID:27602772
- Hmgb2: ISO from CTD PMID:27602772
- Hnrnpa1: ISO from CTD PMID:27602772
- Idh2: ISO from CTD PMID:27469509
- Ifit3: ISO from CTD PMID:36071497
- Ifng: ISO from CTD PMID:16845661
- Il10: ISO from CTD PMID:27580383
- Il1b: ISO from CTD PMID:27093858
- Impdh2: ISO from CTD PMID:27602772
- Ipo4: ISO from CTD PMID:27602772
- Ipo5: ISO from CTD PMID:27602772
- Irak4: ISO from CTD PMID:28003376
- Itpr3: ISO from CTD PMID:37047547
- Kl: ISO from CTD PMID:25550330
- Kng1 (kininogen 1): ISO from CTD PMID:30685357
- Kpna2: ISO from CTD PMID:27602772
- Kras: ISO from CTD PMID:26390243
- Ldha: ISO from CTD PMID:27602772
- Lef1: ISO from CTD PMID:27811057
- Lepr: ISO from CTD PMID:35235096
- Lmnb1: ISO from CTD PMID:27602772
- Mapk1: ISO from CTD PMID:27093858
- Mapk3: ISO from CTD PMID:27093858
- Mapk8: ISO from CTD PMID:27093858
- Mapk9: ISO from CTD PMID:27093858
- Mapt: ISO from CTD PMID:24556215
- Mecp2: ISO from CTD PMID:28592917
- Met (MET proto-oncogene, receptor tyrosine kinase): ISO from CTD PMID:32045588
- Mir219a1: ISO from CTD PMID:35962723
- Mmp9: ISO from CTD PMID:21051829
- Mre11 (MRE11 double strand break repair nuclease): ISO from CTD PMID:27602772
- Mrpl12 (mitochondrial ribosomal protein L12): ISO from CTD PMID:27602772
- Mrps5: ISO from CTD PMID:27602772
- Mx1: ISO from CTD PMID:36071497
- Mybpc3: ISO from CTD PMID:25566086
- Myc: ISO from CTD PMID:27602772
- Myh6: ISO from CTD PMID:31078745
- Naa10: ISO from CTD PMID:27602772
- Nfe2l2: ISO from CTD PMID:27012417
- Nop56: ISO from CTD PMID:27602772
- Nop58: ISO from CTD PMID:27602772
- Nphp3: ISO from CTD PMID:12089381
- Npm1: ISO from CTD PMID:27602772
- Npm3: ISO from CTD PMID:27602772
- Nppb: ISO from CTD PMID:29394407
- Nr1h4: ISO from CTD PMID:29142166
- Nucleolin: ISO from CTD PMID:27602772
- Nudt21 (nudix hydrolase 21): ISO from CTD PMID:27602772
- Nus1: ISO from CTD PMID:33812996
- P2rx7: ISO from CTD PMID:27466191
- Pabpc4: ISO from CTD PMID:27602772
- Pcbd1: ISO from CTD PMID:27602772
- Pde6b: ISO from CTD PMID:17213800
- Pign: ISO from CTD PMID:27602772
- Pim1: ISO from CTD PMID:25812446
- Pkd1: ISO from CTD PMID:25877301
- Polr1d: ISO from CTD PMID:27602772
- Ppan: ISO from CTD PMID:27602772
- Prkcg: ISO from CTD PMID:27093858
- Prkn: ISO from CTD PMID:15882845
- Psat1: ISO from CTD PMID:27602772
- Psen1: ISO from CTD PMID:16651627
- Pth: ISO from CTD PMID:30639440
- Rangrf: ISO from CTD PMID:27602772
- Rax: ISO from CTD PMID:27941970
- Rcl1: ISO from CTD PMID:27602772
- Rfc4: ISO from CTD PMID:27602772
- Rhoa: ISO from CTD PMID:25783350
- Rock2: ISO from CTD PMID:29394407
- Rpl10a: ISO from CTD PMID:27602772
- Rpl13a: ISO from CTD PMID:27602772
- Rpl27a: ISO from CTD PMID:27602772
- Rpl36a (ribosomal protein L36A): ISO from CTD PMID:27602772
- Rpsa: ISO from CTD PMID:27602772
- Rrm1: ISO from CTD PMID:27602772
- Rrm2: ISO from CTD PMID:27602772
- Rrs1: ISO from CTD PMID:27602772
- Rsad2 (radical S-adenosyl methionine domain containing 2): ISO from CTD PMID:36071497
- S100a10: ISO from CTD PMID:21682946
- S100b: ISO from CTD PMID:12888777
- Satb1: ISO from CTD PMID:27602772
- Serpine1 (serpin family E member 1): ISO from CTD PMID:21051829
- Sfxn1: ISO from CTD PMID:27602772
- Sh3pxd2b: ISO from CTD PMID:28719234
- Shmt1: ISO from CTD PMID:27602772
- Slc15a2: ISO from CTD PMID:27602772
- Slc19a1: ISO from CTD PMID:27602772
- Slc29a1: ISO from CTD PMID:27567601
- Slc4a4: ISO from CTD PMID:27602772
- Slc4a7 (solute carrier family 4 member 7): ISO from CTD PMID:27602772
- Smarcc1: ISO from CTD PMID:27602772
- Snca: ISO from CTD PMID:21892157
- Snord22: ISO from CTD PMID:27602772
- Snrpg: ISO from CTD PMID:27602772
- Sod1: ISO from CTD PMID:12586733
- Srm: ISO from CTD PMID:27602772
- Srr: ISO from CTD PMID:27602772
- Stat3: ISO from CTD PMID:25812446
- Stk39: ISO from CTD PMID:27602772
- Strbp: ISO from CTD PMID:27602772
- Suclg2: ISO from CTD PMID:27602772
- Tbx20: ISO from CTD PMID:29394407
- Tcf7l2: ISO from CTD PMID:29394407
- Tfam: ISO from CTD PMID:28595911
- Tg: ISO from CTD PMID:30373627
- Tgfbr1: ISO from CTD PMID:27228633
- Timm10 (translocase of inner mitochondrial membrane 10): ISO from CTD PMID:27602772
- Timm8a1: ISO from CTD PMID:27602772
- Timp1: ISO from CTD PMID:21051829
- Tk1: ISO from CTD PMID:27602772
- Tnf: ISO from CTD PMID:27093858
- Tomm40: ISO from CTD PMID:27602772
- Top2a: ISO from CTD PMID:27602772
- Tp53: ISO from CTD PMID:23873029
- Tpi1: ISO from CTD PMID:27602772
- Ttpa: ISO from CTD PMID:11095717
- Tyms: ISO from CTD PMID:27602772
- Uck2: ISO from CTD PMID:27602772
- Vcp: ISO from CTD PMID:25884947
- Vim: ISO from CTD PMID:16831193
- Wnt11: ISO from CTD PMID:25783350
- Xaf1: ISO from CTD PMID:36071497
- Xrcc5: ISO from CTD PMID:27602772
- Xrcc6: ISO from CTD PMID:27602772
